Organism: Arabidopsis thaliana
Source: Gene Ontology annotations
Aspect: molecular function
Evidence codes: HDA high-throughput direct assay; IBA biological aspect of ancestor; IDA direct assay; IEA electronic annotation; IPI physical interaction; ISS sequence or structural similarity

Genes annotated directly (109):
- ABP1 (endoplasmic reticulum auxin binding protein 1): enables, ISS
- AGT2 (alanine:glyoxylate aminotransferase 2): enables, HDA PMID:20018591
- ALDH12A1 (aldehyde dehydrogenase 12A1): enables, HDA PMID:20018591
- ANNAT1 (annexin 1): enables, HDA PMID:20018591
- APO1 (APO RNA-binding protein (DUF794)): enables, IDA PMID:21421812
- APP1 (aminopeptidase P1): enables, IDA PMID:11891249
- AT1G07750 (RmlC-like cupins superfamily protein): enables, HDA PMID:20018591
- AT1G12230 (Aldolase superfamily protein): enables, HDA PMID:20018591
- AT1G54280 (ATPase E1-E2 type family protein / haloacid dehalogenase-like hydrolase family protein): enables, HDA PMID:20018591
- AT1G54410 (dehydrin family protein): enables, IDA
- AT2G07698 (ATPase, F1 complex, alpha subunit protein): enables, HDA PMID:20018591
- AT2G28510: enables, IDA PMID:30211076
- AT2G34590 (Transketolase family protein): enables, HDA PMID:20018591
- AT2G37190 (Ribosomal protein L11 family protein): enables, HDA PMID:20018591
- AT3G03060 (P-loop containing nucleoside triphosphate hydrolases superfamily protein): enables, HDA PMID:20018591
- AT3G15640 (Rubredoxin-like superfamily protein): enables, HDA PMID:20018591
- AT3G26760 (NAD(P)-binding Rossmann-fold superfamily protein): enables, HDA PMID:20018591
- AT3G28700 (NADH dehydrogenase ubiquinone complex I, assembly factor-like protein (DUF185)): enables, HDA PMID:20018591
- AT3G45740 (hydrolase family protein / HAD-superfamily protein): enables, HDA PMID:20018591
- AT3G46870 (Pentatricopeptide repeat (PPR) superfamily protein): enables, HDA PMID:20018591
- AT3G55410 (2-oxoglutarate dehydrogenase, E1 component): enables, HDA PMID:20018591
- AT3G62530 (ARM repeat superfamily protein): enables, HDA PMID:20018591
- AT4G02580 (NADH-ubiquinone oxidoreductase 24 kDa subunit): enables, HDA PMID:20018591
- AT4G02930 (GTP binding Elongation factor Tu family protein): enables, HDA PMID:20018591
- AT4G23620 (Ribosomal protein L25/Gln-tRNA synthetase, anti-codon-binding domain-containing protein): enables, HDA PMID:20018591
- AT4G23900 (Nucleoside diphosphate kinase family protein): enables, HDA PMID:20018591
- AT4G26910 (Dihydrolipoamide succinyltransferase): enables, HDA PMID:20018591
- AT4G27585 (SPFH/Band 7/PHB domain-containing membrane-associated protein family): enables, HDA PMID:20018591
- AT4G36580 (AAA-type ATPase family protein): enables, HDA PMID:20018591
- AT4G37380 (Tetratricopeptide repeat (TPR)-like superfamily protein): enables, IDA PMID:24194514; IEA
- AT5G08670 (ATP synthase alpha/beta family protein): enables, HDA PMID:20018591
- AT5G11770 (NADH-ubiquinone oxidoreductase 20 kDa subunit): enables, HDA PMID:20018591
- AT5G12040 (Nitrilase/cyanide hydratase and apolipoprotein N-acyltransferase family protein): enables, HDA PMID:20018591
- AT5G12100 (pentatricopeptide (PPR) repeat-containing protein): enables, HDA PMID:20018591
- AT5G18200 (putative galactose-1-phosphate uridyltransferase): enables, IDA PMID:16519510; IEA
- AT5G47030 (ATPase, F1 complex, delta/epsilon subunit): enables, HDA PMID:20018591
- AT5G55070 (Dihydrolipoamide succinyltransferase): enables, HDA PMID:20018591
- AT5G60800 (Heavy metal transport/detoxification superfamily protein): enables, IDA PMID:25913773; IBA
- AT5G63620 (GroES-like zinc-binding alcohol dehydrogenase family protein): enables, HDA PMID:20018591
- AT5G65750 (2-oxoglutarate dehydrogenase, E1 component): enables, HDA PMID:20018591
- AT5G66940: enables, IDA PMID:30211076
- ATCS (Citrate synthase family protein): enables, HDA PMID:20018591
- ATMS1 (Cobalamin-independent synthase family protein): enables, IDA PMID:15326182; IEA
- atp1 (ATPase subunit 1): enables, HDA PMID:20018591
- ATP3 (gamma subunit of Mt ATP synthase): enables, HDA PMID:20018591
- ATP4: enables, HDA PMID:20018591
- ATP5 (delta subunit of Mt ATP synthase): enables, HDA PMID:20018591
- atpA (ATP synthase CF1 alpha subunit): enables, HDA PMID:20018591
- atpB (ATP synthase CF1 beta subunit): enables, HDA PMID:20018591
- ATPQ (ATP synthase D chain): enables, HDA PMID:20018591
- BCE2 (2-oxoacid dehydrogenases acyltransferase family protein): enables, HDA PMID:20018591
- BIO2 (Radical SAM superfamily protein): enables, HDA PMID:20018591
- BTS: enables, IDA PMID:24253678; IDA PMID:25452667; IEA
- CDA1 (cytidine deaminase 1): enables, IDA PMID:10024464; IEA
- CYP702A8 (cytochrome P450, family 702, subfamily A, polypeptide 8): enables, HDA PMID:20018591
- DELTA-OAT (ornithine-delta-aminotransferase): enables, HDA PMID:20018591
- DIR1 (Bifunctional inhibitor/lipid-transfer protein/seed storage 2S albumin superfamily protein): enables, IDA PMID:18552128
- DYW1 (Pentatricopeptide repeat (PPR) superfamily protein): enables, IDA PMID:24194514; IEA
- ERA1 (Prenyltransferase family protein): enables, ISS
- FTSH6 (FTSH protease 6): enables, IEA; ISS PMID:16157880
- FYPP1 (Calcineurin-like metallo-phosphoesterase superfamily protein): enables, IDA PMID:22715043; IEA
- FYPP3 (flower-specific, phytochrome-associated protein phosphatase 3): enables, IDA PMID:22715043; IEA
- GAPC2 (glyceraldehyde-3-phosphate dehydrogenase C2): enables, HDA PMID:20018591
- GAPCP-1 (glyceraldehyde-3-phosphate dehydrogenase of plastid 1): enables, HDA PMID:20018591
- GDH1 (glutamate dehydrogenase 1): enables, HDA PMID:20018591
- GDH2 (glutamate dehydrogenase 2): enables, HDA PMID:20018591
- GLX2-5 (glyoxalase 2-5): enables, IDA PMID:16227621
- HD1 (histone deacetylase 1): enables, ISS PMID:32878973
- HDA05 (histone deacetylase 5): enables, ISS PMID:32878973
- HDA08 (histone deacetylase 8): enables, ISS PMID:32878973
- HDA14 (histone deacetylase 14): enables, ISS PMID:32878973
- HDA15 (histone deacetylase 15): enables, IDA PMID:32878973
- HDA18 (histone deacetylase of the RPD3/HDA1 superfamily 18): enables, ISS PMID:32878973
- HDA2 (histone deacetylase 2): enables, ISS PMID:32878973
- HDA6 (histone deacetylase 6): enables, ISS PMID:32878973
- HDA7 (histone deacetylase7): enables, ISS PMID:32878973
- HDA9 (histone deacetylase 9): enables, ISS PMID:32878973
- HXK1 (hexokinase 1): enables, HDA PMID:20018591
- IAR4 (thiamine diphosphate-binding fold (THDP-binding) superfamily protein): enables, HDA PMID:20018591
- IDH-V (isocitrate dehydrogenase V): enables, HDA PMID:20018591
- IDH1 (isocitrate dehydrogenase 1): enables, HDA PMID:20018591
- LEA4-5 (Late Embryogenesis Abundant 4-5): enables, IPI with ChEBI:29105 PMID:29892507
- LTI30 (dehydrin family protein): enables, IDA PMID:11049741
- MCCB (3-methylcrotonyl-CoA carboxylase): enables, HDA PMID:20018591
- MGP1 (MALE GAMETOPHYTE DEFECTIVE 1): enables, HDA PMID:20018591
- MPPBETA (Insulinase (Peptidase family M16) protein): enables, HDA PMID:20018591
- MT3 (metallothionein 3): enables, IDA PMID:18287486; IEA; IBA
- mtHsc70-1 (mitochondrial heat shock protein 70-1): enables, HDA PMID:20018591
- mtLPD1 (mitochondrial lipoamide dehydrogenase 1): enables, HDA PMID:20018591
- mtLPD2 (lipoamide dehydrogenase 2): enables, HDA PMID:20018591
- NAD-ME1 (NAD-dependent malic enzyme 1): enables, HDA PMID:20018591
- NAD-ME2 (NAD-dependent malic enzyme 2): enables, HDA PMID:20018591
- NAD9: enables, HDA PMID:20018591
- NADP-ME4 (NADP-malic enzyme 4): enables, HDA PMID:20018591
- NCLPP7 (nuclear-encoded CLP protease P7): enables, HDA PMID:20018591
- NDPK3 (nucleoside diphosphate kinase 3): enables, HDA PMID:20018591
- NFS1 (nitrogen fixation S (NIFS)-like 1): enables, HDA PMID:20018591
- OASC (O-acetylserine (thiol) lyase isoform C): enables, HDA PMID:20018591
- OBP1 (OBF binding protein 1): enables, IDA PMID:30211076
- PANB2 (Phosphoenolpyruvate carboxylase family protein): enables, HDA PMID:20018591
- PBS2 (cysteine and histidine-rich domain-containing protein RAR1): enables, IDA PMID:17279625
- POP2 (Pyridoxal phosphate (PLP)-dependent transferases superfamily protein): enables, HDA PMID:20018591
- SDH2-1 (succinate dehydrogenase 2-1): enables, HDA PMID:20018591
- SDH2-2 (succinate dehydrogenase 2-2): enables, HDA PMID:20018591
- SERAT2;2 (serine acetyltransferase 2;2): enables, HDA PMID:20018591
- SHM2 (serine hydroxymethyltransferase 2): enables, HDA PMID:20018591
- SQD1 (sulfoquinovosyldiacylglycerol 1): enables, HDA PMID:20018591
- THI1 (thiazole biosynthetic enzyme, chloroplast (ARA6) (THI1) (THI4)): enables, HDA PMID:20018591
- ZAP1 (zinc-dependent activator protein-1): enables, IDA PMID:17264121

Genes annotated directly: enables, IEA (556):
SUVR4, ACA3, AT5G62460, AT5G52380, BBX31, BRH1, AT4G17410, BCA3, AT5G04780, ARI9, ADA2B, AT5G62800, ARI7, AT5G43670, BBX18, AT5G16860, MS2, AT5G46460, AOR, MMP, AT5G08750, COL1, AT5G66520, OTP84, SUVH4,
SUVR2, AT2G19610, AT1G31920, ACA8, AT4G14225, LigB, BBX21, AT5G10370, GATA12, AT5G37340, AT5G40410, AT2G24030, AT1G11020, AT2G36320, AT1G67210, AT1G75560, AT5G50990, SAP5, AT5G07640, OTP86, AT1G63770, AT4G23860, AT5G52850, CER9, RS2Z33,
AT2G06904, EMB2744, AT1G59970, AT3G53690, AT1G16480, ATO, ACA4, AT5G15690, CAD6, AT1G04945, FAR1, VAR2, ACA1, FRS5, AT3G45555, CSP3, AT2G22070, PARP1, ARI6, AT3G42830, OTP85, GATA9, AT2G45040, AT1G64260, CGA1,
ftsh10, SPT42, AT4G29610, AT2G27610, AT3G11460, ATRZ-1A, AT3G11950, GLX2-1, SUVH2, CHB3, AT3G61790, AT2G47890, AT5G22470, AT3G49142, GATA10, MEF29, PMZ, FRS12, SUVH1, AT2G37125, GATA7, BBX30, AT3G05300, CSDP1, AT2G21630,
NFXL2, RBX1, TAF2, SUVR5, AT5G06540, HAC5, AT3G56550, AT4G16640, BBX17, ftsh3, AT4G29580, CO, AT2G12880, MBD02, AT4G13970, AT3G45510, MUG7, MMH-1, AT2G26130, AT2G41080, AT2G19385, SOL1, AT1G64253, BCA5, GATA3,
AT1G19720, AT2G27229, AT5G45290, CA2, GATA16, BCA4, CAD3, ERS, AT1G12440, AT2G32600, AT3G45580, SDG21, AT2G01275, ARI5, AT4G29600, AT5G20220, ZML1, AT1G18485, SINAT2, MEE31, AT1G54930, ATCAD4, AT5G07810, RSZ22, BBX26,
EMB1030, ZR3, EMB3141, AT3G49710, ALN, APM1, AT5G37560, SAP10, AT3G52800, AT4G29570, accD, ARI11, MS3, GATA4, AT1G74770, FRS7, AT5G59000, REME1, GATA29, AT2G22120, BZS1, AT4G16141, AT1G34480, ILP1, U11/U12-31K,
SUVH9, BRIZ1, MEF8S, AT5G36240, AT2G45530, ARI4, GATA27, GATA14, NFXL1, ARI16, AT1G49590, AT1G53690, AT2G06265, AT1G20230, UBP2, ECB2, AT3G61170, BBX16, AT1G24140, AT1G02610, AT5G53360, XRN4, ARI2, AT5G28050, GATA11,
GATA5, AT1G49920, GRP2B, UBP22, COL4, AT3G47550, AT5G37900, AT5G15340, XRN3, AT5G54990, AT5G60160, CYP59, AT1G68730, AT2G34370, AT4G22410, PyrD, SWI3C, HAC2, AT4G32670, AT3G45460, AT3G43750, rpl36, GATA23, CRR2, AT3G14250,
PRT6, AT5G37890, ACA5, AT5G05130, AT1G80400, HMT2, AT3G47610, CAD1, AT3G45480, AT5G61620, CA1, AtRZ-1b, AT4G04775, AT2G33760, ARI15, ftsh7, AtMT4b, CRR28, AT3G43590, ADA2A, AT5G65570, EFS, AT3G26782, NRPB9B, GATA26,
rpoC1, EMB2261, AT3G02860, ARI13, AT3G06330, FRS8, AT4G29620, AtMT4a, AT4G00305, AtRZ-1c, AT4G14160, AT4G01810, PIT1, AT2G40110, AT4G27880, HMT-1, HMT3, AT1G43860, AT5G51970, AT1G05520, AT1G56690, AT3G02820, PEX12, AT5G26749, GTF2H2,
AT4G07950, AT5G47390, AT1G71420, FRS11, AT2G19380, AT4G12140, BRIZ2, DOT4, TED3, DIN9, AT3G47530, AT4G09100, AT4G19670, AT5G38600, LZF1, SHA1, AT3G42860, FRS3, AT5G22480, AT5G37870, SAP7, AT1G34160, ARI8, BBX10, AT1G66620,
AT3G57480, AT2G04500, AT5G43530, rpoC2, FTSH8, AT3G43490, PEX10, AT4G29630, AT3G54460, AT5G47430, AT2G02960, ELI3-2, AT4G16835, MEF8, FRS2, AT5G05830, AT4G28820, NBR1, HPY2, AT1G14260, NQR, AT4G02750, AT3G45570, HAC1, ARI14,
AT5G08565, MEF22, GATA2, AT4G13650, AT5G32613, BBX15, AT2G03690, AT4G01020, AT2G37950, AT3G45470, BBX32, FZF, AT1G66650, AT1G52603, AT1G48285, ACA6, AT4G35130, AT1G09410, AT1G35330, AT3G09760, AT1G25360, MBD4, AT5G13920, GATA13, AT3G13770,
GATA6, AT1G18270, BBX29, STO, ACA7, FRS6, AT4G29640, AT4G15730, SUVH5, AT2G19260, AT3G62900, BBX28, AT3G23330, BBX9, AT2G07505, EMB2758, ALATS, ELI3-1, AT1G66630, APC11, HAC12, CAD2, AT2G34200, AT5G51280, TIL1,
AT1G64255, AT4G15720, SUVH6, CAD9, LPA66, RS2Z32, AT5G11620, AT2G07760, MNP, GRP2, AT3G14890, AT4G05360, AT1G70000, ZIM, AT4G32600, AT4G31420, AT2G15180, AT1G68180, AT4G01030, GATA15, AT3G56460, EMB175, LOI1, GATA20, ARI3,
AT3G02010, AT1G43920, AT2G01510, AT3G62330, emb1138, AT4G14820, AT3G15130, AT5G41580, AT3G14330, AT4G28370, AT4G22285, SUVH7, HAC4, CRR22, PHIP1, AT5G18650, BBX14, FRS10, AT1G66610, AT2G21420, TIL2, PRT1, ARI1, SRT2, AT1G48360,
AT5G44230, AT3G02450, COL9, XRN2, NRPB12, SIZ1, AT3G22690, TZP, AT3G08820, bbx23, AT1G51200, AT1G74630, AT5G38070, AT1G04840, MBD1, GATA17, AT5G61190, AT5G13520, MEF1, AT2G01818, rpl33, AT5G34870, ACA2, AT5G58410, OTP82,
AT5G18760, SUVH3, AT5G07400, OTP81, FRS4, UBP14, AT3G24070, AT2G25370, AT5G37930, AT5G27280, COL5, AT5G25560, RAD5, emb1441, AT3G03580, AT3G30165, BCA6, RSZ22a, CXIP4, AT4G00980, FRS1, BBX8, GATA1, AT2G41835, AT4G37170,
AT1G68930, AT4G21065, AT5G53850, AT1G74250, AT1G18910, TOP3A, UBP1, AT5G26640, BBX27, AT4G19130, GATA19, AT2G25360, ARI12, AT3G25940, AT1G60560, ZML2, TFIIS, AT5G63830, AT5G22920, AT2G15690, AT5G56840, AT2G27580, AT4G22820, AT5G37910, AT5G04710,
AT1G48950, FRS9, AT4G03120, AT3G45540, AT5G60580, AT3G62890, SUVR1, AT5G13230, AT5G40405, AT4G33170, AT1G01210, AT4G22350, LBA1, NRPB9A, AT3G62970, AT1G50440, BME3, AT4G14050, AT1G08910, AT5G03180, AT5G01070, RARE1, AT3G23660, AT1G66660, AT5G60250,
CAD5, HSL1, AT5G61180, AT4G36050, AT2G26135, AT2G36930, ARI10, AT3G30460, NHL8, BIG, AT5G51300, AT1G29710, COL3, emb2191, HSI2, BBX12, BBX19, AT3G05760, AT4G29650, COL2, GNC, AT2G14825, BBX13, FHY3, AT3G24000,
AT3G48540, AT2G41980, STH, RSZ21, MEF7, MBD12

Genes annotated directly: enables, IEA; IBA (18):
- ADH1 (alcohol dehydrogenase 1)
- AT1G22430 (GroES-like zinc-binding dehydrogenase family protein)
- AT1G22440 (Zinc-binding alcohol dehydrogenase family protein)
- AT1G32780 (GroES-like zinc-binding dehydrogenase family protein)
- AT1G61700 (RNA polymerases N / 8 kDa subunit)
- AT1G64710 (GroES-like zinc-binding alcohol dehydrogenase family protein)
- AT2G27460 (sec23/sec24 transport family protein)
- AT3G43980 (Ribosomal protein S14p/S29e family protein)
- AT3G44010 (Ribosomal protein S14p/S29e family protein)
- AT4G22110 (GroES-like zinc-binding dehydrogenase family protein)
- AT4G32640 (Sec23/Sec24 protein transport family protein)
- AT4G33865 (Ribosomal protein S14p/S29e family protein)
- AT5G24760 (GroES-like zinc-binding dehydrogenase family protein)
- AT5G42250 (Zinc-binding alcohol dehydrogenase family protein)
- CEF (uncharacterized protein)
- ERMO2 (Sec23/Sec24 protein transport family protein)
- HOT5 (GroES-like zinc-binding dehydrogenase family protein)
- NRPB10 (RNA polymerases N / 8 kDa subunit)

Genes annotated directly: enables, IBA (5):
- AT4G32930 (uncharacterized protein)
- AT1G15730 (Cobalamin biosynthesis CobW-like protein)
- GILP (GSH-induced LITAF domain protein)
- AT2G28090 (Heavy metal transport/detoxification superfamily protein)
- PTAC17 (plastid transcriptionally active 17)

GO term: zinc ion binding
Binding to a zinc ion (Zn).
Identifier: GO:0008270
Synonyms: zinc binding; Zn binding
Parent terms: is a transition metal ion binding
